Gene set: Other arthropathies
Species: Homo sapiens
Database: Enrichr library PheWeb 2019
Set type: genes mapped to variants associated with a trait
Resource: http://pheweb.sph.umich.edu/

Genes (23):
SRC, COL5A1, BIRC8, KLF7, RSRP1, AC011294.3, DAOA, LINGO2, STON2, PLPPR4, ATXN7L1, SPRY2, RHD, ZIC1, IRF2BP2, LAMA1, ZNF516, MAML2, ZNF692, KCNJ3, RUFY1, NDUFA12, IQSEC1
